# BL2218 (HPS3)

Organism: Homo sapiens
Source: Harmonizome dataset NURSA Protein Complexes
Set type: protein complex
Association: protein-protein complex associations by identification of protein in complex recovered using IP-MS
Measurement: protein complex by immuno-precipitation followed by mass spectrometry

Genes (136):
UBQLN1, ARFGAP2, SEPTIN9, EIF2S1, DIAPH3, ACTC1, CNOT9, DNM2, CAPG, PCBP2, UBAP2L, TUBB6, SCYL2, DDX5, CCT4, ARCN1, TUBA1B, GAPDH, CSE1L, YWHAE, VPS52, HSP90AA1, POLDIP3, PDXDC1, CCT5,
GAPVD1, RPLP0, TUBB2A, DDX3X, UBA52, PATL1, RIC8A, CLASP2, CNOT7, HSPA8, ARHGEF2, USO1, RACGAP1, DDX3Y, STXBP5L, HNRNPK, MELK, UBQLN4, HSPA1B, MAP2K2, ACTB, EIF4G1, DIAPH1, HSPA2, KPNA1,
HSPD1, DDIT4, NPM1, NUP58, IQGAP1, HSPA6, PUM2, HSP90B1, PCBP1, CNOT10, STAT5A, DCD, RPS27A, LARS1, CNOT11, KIF11, UBE2Z, EIF4A3, SYNE1, LRRC40, TUBA3E, HSP90AB1, SPATA7, CLASP1, FHL3,
VIM, IARS1, RAVER1, CCT2, CLINT1, GALNT5, ANKHD1-EIF4EBP3, TRIP13, HSPA5, HEATR5A, ANXA2, CKAP5, SHROOM3, SEPTIN2, HSPA1L, CCT8, SPAG5, PUM1, PSME3, HNRNPU, MOB1A, CNOT1, TUBA1C, TUBA4A, NUDC,
TANC1, TTK, TCP1, CCT6A, ZW10, EEF1A1, FLACC1, CCAR2, RRM2, RUVBL2, RRN3, RFC4, CNN2, TRIM21, ECT2, TUBB4B, EIF4A2, MARS1, MRTFA, DSG1, CCT7, XPO1, CCT3, EEF2, TOP2A,
HSPB1, EPRS1, EEF1A2, SMC2, GIGYF2, GCN1, NUP93, PFKP, OXSR1, TUBB, TRIP11
